microRNA set: POLG
Species: Homo sapiens
Database: miEAA, NPInter mature

microRNAs (3):
- hsa-miR-221-3p
- hsa-miR-491-3p
- hsa-miR-615-3p
